BCL2L14 (Homo sapiens): relations recorded in curated interaction databases

BCL2L14 interacts with AARS2 (IntAct/BioGRID) [PMID 30833792]; ACAA2 (IntAct/BioGRID) [PMID 30833792]; AIFM1 (IntAct/BioGRID) [PMID 30833792]; ALDH18A1 (IntAct/BioGRID) [PMID 30833792]; ASMTL (BioGRID) [PMID 33961781]; ASNS (IntAct/BioGRID) [PMID 30833792]; BCL2 (HPRD) [PMID 11054413]; BCL2L1 (BioGRID/HPRD) [PMID 11054413]; BOLA2 (BioGRID) [PMID 30833792]; BOLA2B (BioGRID) [PMID 30833792]; CAD (IntAct/BioGRID) [PMID 30833792]; CALU (IntAct/BioGRID) [PMID 30833792]; CAND2 (IntAct/BioGRID) [PMID 30833792]; CDK1 (IntAct/BioGRID) [PMID 30833792]; CHEK1 (IntAct/BioGRID) [PMID 26186194, 28514442, 33961781]; COPB1 (IntAct/BioGRID) [PMID 30833792]; COPE (IntAct/BioGRID) [PMID 30833792]; COPG2 (IntAct/BioGRID) [PMID 30833792]; COPS5 (BioGRID) [PMID 18006276]; COQ8A (IntAct/BioGRID) [PMID 30833792]; COQ8B (IntAct/BioGRID) [PMID 30833792]; CTPS1 (IntAct/BioGRID) [PMID 30833792]; DDIT4L (IntAct/BioGRID) [PMID 32296183]; DHX32 (IntAct/BioGRID) [PMID 30833792]; DIS3 (IntAct/BioGRID) [PMID 30833792].
BCL2L14 interacts with DNAJB11 (IntAct/BioGRID) [PMID 30833792]; DOCK7 (IntAct/BioGRID) [PMID 30833792]; DPM1 (IntAct/BioGRID) [PMID 30833792]; EIF2B3 (IntAct/BioGRID) [PMID 30833792]; ELP1 (IntAct/BioGRID) [PMID 30833792]; FANCI (IntAct/BioGRID) [PMID 30833792]; FASTKD5 (IntAct/BioGRID) [PMID 30833792]; FDPS (IntAct/BioGRID) [PMID 30833792]; FKBP8 (IntAct/BioGRID) [PMID 30833792]; GALK1 (IntAct/BioGRID) [PMID 30833792]; GATD3 (IntAct/BioGRID) [PMID 30833792]; GCDH (IntAct/BioGRID) [PMID 30833792]; GCN1 (BioGRID) [PMID 30833792]; GLRX3 (IntAct/BioGRID) [PMID 30833792]; HDAC2 (IntAct) [PMID 30833792]; HDGFL2 (BioGRID) [PMID 33961781]; HDHD5 (IntAct/BioGRID) [PMID 30833792]; HEATR1 (IntAct/BioGRID) [PMID 30833792]; HOXA5 (IntAct/BioGRID) [PMID 30833792]; HSD17B10 (IntAct/BioGRID) [PMID 30833792]; IARS2 (IntAct/BioGRID) [PMID 30833792]; IDH3B (IntAct/BioGRID) [PMID 30833792]; IGF2BP3 (IntAct/BioGRID) [PMID 30833792]; IPO4 (IntAct/BioGRID) [PMID 30833792]; IQGAP2 (IntAct/BioGRID) [PMID 30833792].
BCL2L14 interacts with IRAK1 (IntAct/BioGRID) [PMID 30833792]; LGALS3 (IntAct/BioGRID) [PMID 30833792]; LGALS3BP (IntAct/BioGRID) [PMID 30833792]; LTN1 (IntAct/BioGRID) [PMID 30833792]; MAIP1 (IntAct/BioGRID) [PMID 30833792]; MAP1B (IntAct/BioGRID) [PMID 30833792]; MCM7 (IntAct/BioGRID) [PMID 30833792]; MELK (IntAct) [PMID 17280616]; MLLT11 (IntAct/BioGRID) [PMID 30833792]; MTA2 (IntAct/BioGRID) [PMID 26186194, 28514442, 30833792, 33961781]; NCAPD3 (IntAct/BioGRID) [PMID 30833792]; NDUFAF4 (IntAct/BioGRID) [PMID 30833792]; NDUFS2 (IntAct/BioGRID) [PMID 30833792]; NPEPPS (IntAct/BioGRID) [PMID 30833792]; NSUN2 (IntAct/BioGRID) [PMID 30833792]; NUBPL (IntAct/BioGRID) [PMID 30833792]; NUDT19 (IntAct/BioGRID) [PMID 30833792]; OXCT1 (IntAct/BioGRID) [PMID 30833792]; PANK4 (IntAct/BioGRID) [PMID 30833792]; PCK2 (IntAct/BioGRID) [PMID 30833792]; PFKL (IntAct/BioGRID) [PMID 30833792]; PFKM (IntAct/BioGRID) [PMID 30833792]; PFKP (IntAct/BioGRID) [PMID 30833792]; PICK1 (IntAct/BioGRID) [PMID 32296183]; POLR2B (IntAct/BioGRID) [PMID 30833792].
BCL2L14 interacts with POTEF (BioGRID) [PMID 33961781]; PPP2CA (IntAct) [PMID 30833792]; PPP2R1A (IntAct/BioGRID) [PMID 30833792]; PPP2R2A (IntAct/BioGRID) [PMID 30833792]; PPP2R2D (BioGRID) [PMID 26186194]; PRKDC (IntAct/BioGRID) [PMID 30833792]; PRMT5 (IntAct/BioGRID) [PMID 30833792]; PRNP (BioGRID) [PMID 36543142]; PSMD14 (BioGRID) [PMID 30745168]; PYCR1 (IntAct) [PMID 30833792]; PYCR2 (IntAct/BioGRID) [PMID 30833792]; RABL3 (IntAct/BioGRID) [PMID 30833792]; RARS2 (IntAct/BioGRID) [PMID 30833792]; RBBP4 (IntAct/BioGRID) [PMID 30833792]; RBBP7 (IntAct/BioGRID) [PMID 30833792]; RBM14 (BioGRID) [PMID 33961781]; RPRD1A (BioGRID) [PMID 34921137]; SDF2L1 (IntAct/BioGRID) [PMID 30833792]; SDF4 (IntAct/BioGRID) [PMID 30833792]; SDHB (IntAct/BioGRID) [PMID 30833792]; SHMT2 (IntAct/BioGRID) [PMID 30833792]; SKIC3 (IntAct/BioGRID) [PMID 30833792]; SMG1 (IntAct/BioGRID) [PMID 30833792]; SUCLA2 (IntAct/BioGRID) [PMID 30833792]; SUCLG1 (IntAct/BioGRID) [PMID 30833792].
BCL2L14 interacts with SUCLG2 (IntAct/BioGRID) [PMID 30833792]; TBRG4 (IntAct/BioGRID) [PMID 30833792]; TEPSIN (IntAct/BioGRID) [PMID 32296183]; TOMM70 (IntAct/BioGRID) [PMID 30833792]; TRAPPC1 (IntAct/BioGRID) [PMID 26186194, 28514442, 30833792, 33961781]; TRAPPC10 (IntAct/BioGRID) [PMID 26186194, 28514442, 30833792, 33961781]; TRAPPC14 (IntAct/BioGRID) [PMID 26186194, 28514442, 30833792, 33961781]; TRAPPC2 (IntAct/BioGRID) [PMID 26186194, 28514442, 33961781]; TRAPPC2B (IntAct/BioGRID) [PMID 26186194, 28514442, 33961781]; TRAPPC2L (IntAct/BioGRID) [PMID 26186194, 28514442, 30833792, 33961781]; TRAPPC3 (IntAct/BioGRID) [PMID 26186194, 28514442, 30833792, 33961781]; TRAPPC4 (IntAct/BioGRID) [PMID 26186194, 28514442, 30833792, 33961781]; TRAPPC5 (IntAct/BioGRID) [PMID 26186194, 28514442, 30833792, 33961781]; TRAPPC6B (IntAct/BioGRID) [PMID 26186194, 28514442, 30833792, 33961781]; TRAPPC9 (IntAct/BioGRID) [PMID 26186194, 28514442, 30833792, 33961781]; TUBA1A (BioGRID) [PMID 30833792]; TUBA1C (IntAct/BioGRID) [PMID 30833792]; TUBA3C (IntAct) [PMID 30833792]; TUBA3D (IntAct) [PMID 30833792]; TUBB2A (IntAct/BioGRID) [PMID 30833792]; TUBG1 (IntAct/BioGRID) [PMID 30833792]; TUBGCP2 (IntAct/BioGRID) [PMID 30833792]; TUFM (IntAct/BioGRID) [PMID 30833792]; TXNDC5 (IntAct) [PMID 30833792]; UPF1 (IntAct/BioGRID) [PMID 30833792].
BCL2L14 interacts with USP5 (IntAct/BioGRID) [PMID 30833792]; USP7 (IntAct/BioGRID) [PMID 30833792]; VHL (IntAct/BioGRID) [PMID 26186194, 28514442, 33961781]; VWA8 (IntAct/BioGRID) [PMID 30833792]; YWHAG (IntAct/BioGRID) [PMID 30833792]; ZNG1B (IntAct) [PMID 30833792].